# PMC3149747__F2

Organism: Homo sapiens
Source: Harmonizome dataset PFOCR Pathway Figure Associations 2023
Set type: pathway

Extensive feedback and feedforward loops between Ras signaling and miRNAs (Pathway Figure Optical Character Recognition, )

Genes (10):
APAF1, BTG2, FASLG, IRS1, MYC, PDCD4, RHOB, RREB1, SPRY1, SPRY2

Study: PMC3149747
Link: https://pfocr.wikipathways.org/figures/PMC3149747__F2.html
